THONZONIUM BROMIDE
Homo sapiens, Harmonizome dataset DGIdb Drug Targets 2026

Link: https://dgidb.org/results?searchType=drug&searchTerms=THONZONIUM BROMIDE
Set type: drug
Association: protein-drug associations by data aggregation and curation
Measurement: association by data aggregation

Genes (9):
- TMPRSS15 (transmembrane serine protease 15)
- UBE2N (ubiquitin conjugating enzyme E2 N)
- USP2 (ubiquitin specific peptidase 2)
- APAF1 (apoptotic peptidase activating factor 1)
- HSP90AA1 (heat shock protein 90 alpha family class A member 1)
- ATXN2 (ataxin 2)
- IDH1 (isocitrate dehydrogenase (NADP(+)) 1)
- NFE2L2 (NFE2 like bZIP transcription factor 2)
- AR (androgen receptor)
